acetylserotonin O-methyltransferase activity
Bos taurus, Gene Ontology annotations

Catalysis of the reaction: S-adenosyl-L-methionine + N-acetylserotonin = S-adenosyl-L-homocysteine + melatonin. Melatonin is also known as N-acetyl-5-methoxytryptamine.

Identifier: GO:0017096
Parent terms: is a O-methyltransferase activity; is a S-adenosylmethionine-dependent methyltransferase activity
Aspect: molecular function
Evidence codes: IBA biological aspect of ancestor; IEA electronic annotation; ISS sequence or structural similarity

Genes annotated directly (1):
- ASMT (acetylserotonin O-methyltransferase): enables, IEA; ISS; IBA
